Organism: Homo sapiens
Source: miEAA, miRPathDB GO Biological process mature

microRNAs (7):
- hsa-miR-300
- hsa-miR-9-5p
- hsa-miR-29b-3p
- hsa-miR-1185-1-3p
- hsa-miR-1185-2-3p
- hsa-miR-18a-5p
- hsa-miR-203a-3p

microRNA set: positive regulation of RNA polymerase II transcriptional preinitiation complex assembly
